Organism: Homo sapiens
Source: miEAA, GO Annotations indirect mature

microRNAs (38):
hsa-miR-502-3p, hsa-miR-200b-5p, hsa-miR-4668-5p, hsa-miR-1277-5p, hsa-miR-342-3p, hsa-miR-6867-5p, hsa-miR-6809-3p, hsa-miR-6833-3p, hsa-miR-5011-5p, hsa-miR-369-3p, hsa-miR-374a-5p, hsa-miR-6086, hsa-miR-4439, hsa-miR-3924, hsa-miR-7162-3p, hsa-miR-6873-3p, hsa-miR-501-3p, hsa-miR-5692b, hsa-miR-190a-3p, hsa-miR-5692c, hsa-miR-26b-5p, hsa-miR-5580-3p, hsa-miR-6857-3p, hsa-miR-511-3p, hsa-miR-3136-5p,
hsa-miR-200a-5p, hsa-miR-223-5p, hsa-miR-6758-3p, hsa-miR-6855-3p, hsa-miR-374b-5p, hsa-miR-410-3p, hsa-miR-377-5p, hsa-miR-4768-5p, hsa-miR-4513, hsa-miR-377-3p, hsa-miR-574-5p, hsa-miR-4279, hsa-miR-655-5p

microRNA set: menaquinone catabolic process (GO:0042361)
